Organism: Homo sapiens
Source: Enrichr library Rummagene signatures
Set type: gene sets mined from supplementary tables of open-access papers
Resource: https://rummagene.com/

Labelled up (96):
- ALOX12B (arachidonate 12-lipoxygenase, 12R type)
- ART4 (ADP-ribosyltransferase 4 (inactive) (Dombrock blood group))
- AZGP1 (alpha-2-glycoprotein 1, zinc-binding)
- BICDL2 (BICD family like cargo adaptor 2)
- C4BPA (complement component 4 binding protein alpha)
- CA11 (carbonic anhydrase 11 (inactive))
- CAP2 (cyclase associated actin cytoskeleton regulatory protein 2)
- CCDC191 (coiled-coil domain containing 191)
- CDSN (corneodesmosin)
- CEACAM21 (CEA cell adhesion molecule 21)
- CEP70 (centrosomal protein 70)
- COX6B2 (cytochrome c oxidase subunit 6B2)
- CSTA (cystatin A)
- CXCL1 (C-X-C motif chemokine ligand 1)
- CXCL2 (C-X-C motif chemokine ligand 2)
- CXCL3 (C-X-C motif chemokine ligand 3)
- CYP4F22 (cytochrome P450 family 4 subfamily F member 22)
- DET1 (DET1 partner of COP1 E3 ubiquitin ligase)
- DHX35 (DEAH-box helicase 35)
- DNAJB4 (DnaJ heat shock protein family (Hsp40) member B4)
- DOCK11 (dedicator of cytokinesis 11)
- EPHA10 (EPH receptor A10)
- FAM3D (FAM3 metabolism regulating signaling molecule D)
- GPR37 (G protein-coupled receptor 37)
- GPX3 (glutathione peroxidase 3)
- GSDMC (gasdermin C)
- GTPBP8 (GTP binding protein 8)
- GZMA (granzyme A)
- HP (haptoglobin)
- HPR (haptoglobin-related protein)
- HRC (histidine rich calcium binding protein)
- IGFBP1 (insulin like growth factor binding protein 1)
- IL2RB (interleukin 2 receptor subunit beta)
- INTU (inturned planar cell polarity protein)
- KLK5 (kallikrein related peptidase 5)
- KRTAP5-10 (keratin associated protein 5-10)
- KRTAP5-2 (keratin associated protein 5-2)
- KRTAP5-7 (keratin associated protein 5-7)
- LAMA4 (laminin subunit alpha 4)
- LCE1B (late cornified envelope 1B)
- LCE1C (late cornified envelope 1C)
- LCE1E (late cornified envelope 1E)
- LEP (leptin)
- LGALS7 (galectin 7)
- LGALS7B (galectin 7B)
- LIPH (lipase H)
- LRRN4 (leucine rich repeat neuronal 4)
- LUM (lumican)
- LYPD3 (LY6/PLAUR domain containing 3)
- MCOLN2 (mucolipin TRP cation channel 2)
- MEDAG (mesenteric estrogen dependent adipogenesis)
- MMP2 (matrix metallopeptidase 2)
- MSRA (methionine sulfoxide reductase A)
- NODAL (nodal growth differentiation factor)
- NPHP1 (nephrocystin 1)
- ODF2L (outer dense fiber of sperm tails 2 like)
- OIT3 (oncoprotein induced transcript 3)
- OR5AS1 (olfactory receptor family 5 subfamily AS member 1)
- OR8D2 (olfactory receptor family 8 subfamily D member 2)
- OSGIN1 (oxidative stress induced growth inhibitor 1)
- OTOP1 (otopetrin 1)
- OVGP1 (oviductal glycoprotein 1)
- PCM1 (pericentriolar material 1)
- PHOX2B (paired like homeobox 2B)
- PIGU (phosphatidylinositol glycan anchor biosynthesis class U)
- PKDCC (protein kinase domain containing, cytoplasmic)
- PLPP3 (phospholipid phosphatase 3)
- PNPLA3 (patatin like domain 3, 1-acylglycerol-3-phosphate O-acyltransferase)
- PSCA (prostate stem cell antigen)
- RASAL3 (RAS protein activator like 3)
- RBP1 (retinol binding protein 1)
- RGS16 (regulator of G protein signaling 16)
- RIBC1 (RIB43A domain with coiled-coils 1)
- RPRM (reprimo, TP53 dependent G2 arrest mediator homolog)
- SCARF2 (scavenger receptor class F member 2)
- SDR9C7 (short chain dehydrogenase/reductase family 9C member 7)
- SEC16B (SEC16 homolog B, endoplasmic reticulum export factor)
- SEMA6D (semaphorin 6D)
- SERPINA5 (serpin family A member 5)
- SERPING1 (serpin family G member 1)
- SLC16A7 (solute carrier family 16 member 7)
- SLC22A2 (solute carrier family 22 member 2)
- SLC35E4 (solute carrier family 35 member E4)
- SLITRK6 (SLIT and NTRK like family member 6)
- STXBP6 (syntaxin binding protein 6)
- TASP1 (taspase 1)
- TFF3 (trefoil factor 3)
- THEM5 (thioesterase superfamily member 5)
- TMEM158 (transmembrane protein 158)
- TMEM37 (transmembrane protein 37)
- TNFRSF10A (TNF receptor superfamily member 10a)
- TNFRSF10B (TNF receptor superfamily member 10b)
- TNFRSF10C (TNF receptor superfamily member 10c)
- TNFRSF10D (TNF receptor superfamily member 10d)
- TNR (tenascin R)
- TOGARAM2 (TOG array regulator of axonemal microtubules 2)

Gene list: PMC5834862-13048 2018 391 MOESM9 ESM.docx-0-UP-REGULATED IN ASCITES 1
Study: PMC5834862
